# synaptic transmission, GABAergic

Organism: Homo sapiens
Source: Gene Ontology annotations
Aspect: biological process
Evidence codes: IBA biological aspect of ancestor; IDA direct assay; IEA electronic annotation; ISS sequence or structural similarity; NAS non-traceable author statement

The vesicular release of gamma-aminobutyric acid (GABA). from a presynapse, across a chemical synapse, the subsequent activation of GABA receptors at the postsynapse of a target cell (neuron, muscle, or secretory cell) and the effects of this activation on the postsynaptic membrane potential and ionic composition of the postsynaptic cytosol. This process encompasses both spontaneous and evoked release of neurotransmitter and all parts of synaptic vesicle exocytosis. Evoked transmission starts with the arrival of an action potential at the presynapse.

Genes annotated directly (15):
- GABRA6 (gamma-aminobutyric acid type A receptor subunit alpha6): involved in, NAS PMID:28528665; IBA
- GABRB3 (gamma-aminobutyric acid type A receptor subunit beta3): involved in, IDA PMID:14993607; NAS PMID:28528665; NAS PMID:29950725; NAS PMID:30602789; 2 more
- GABBR1 (gamma-aminobutyric acid type B receptor subunit 1): involved in, NAS PMID:987231
- GABRA1 (gamma-aminobutyric acid type A receptor subunit alpha1): involved in, IDA PMID:23909897; NAS PMID:29950725; NAS PMID:30602789; ISS; 1 more
- GABRA4 (gamma-aminobutyric acid type A receptor subunit alpha4): involved in, NAS PMID:35355020; IBA
- GABRG2 (gamma-aminobutyric acid type A receptor subunit gamma2): involved in, IDA PMID:14993607; NAS PMID:29950725; NAS PMID:30602789; ISS; 1 more
- VPS54 (VPS54 subunit of GARP complex): involved in, IEA
- GABRB1 (gamma-aminobutyric acid type A receptor subunit beta1): involved in, NAS PMID:29950725; IBA
- GABRB2 (gamma-aminobutyric acid type A receptor subunit beta2): involved in, NAS PMID:29950725; NAS PMID:35355020; ISS; IBA
- GABBR2 (gamma-aminobutyric acid type B receptor subunit 2): involved in, NAS PMID:987231
- GABRD (gamma-aminobutyric acid type A receptor subunit delta): involved in, NAS PMID:28528665; NAS PMID:35355020; IBA
- HAPLN4 (hyaluronan and proteoglycan link protein 4): involved in, ISS; IEA
- EZH2 (enhancer of zeste 2 polycomb repressive complex 2 subunit): involved in, IEA
- GABRA3 (gamma-aminobutyric acid type A receptor subunit alpha3): involved in, NAS PMID:29950725; IBA
- GABRA2 (gamma-aminobutyric acid type A receptor subunit alpha2): involved in, NAS PMID:29950725; IBA

Genes annotated directly: involved in, IBA (9):
GABRE GABRP GABRG1 GABRA5 GABRR1 GABRR3 GABRR2 GABRQ GABRG3

Complexes and other annotated entities (14):
- GABA-A receptor, alpha1-beta1-beta2-gamma2: involved in, NAS PMID:29950725
- GABA-B receptor complex: involved in, NAS PMID:987231
- GABA-A receptor, alpha1-alpha2-beta3-gamma2: involved in, NAS PMID:29950725
- GABA-A receptor, alpha-6/beta-3/delta: involved in, NAS PMID:28528665
- GABA-A receptor, alpha1-alpha2-beta2-beta3-gamma2: involved in, NAS PMID:29950725
- GABA-A receptor, alpha1-alpha2-beta2-gamma2: involved in, NAS PMID:29950725
- GABA-A receptor, alpha1-beta3-gamma2: involved in, NAS PMID:30602789
- GABA-A receptor, alpha1-beta2-beta3-gamma2: involved in, NAS PMID:29950725
- GABA-A receptor, alpha1-alpha3-beta2-gamma2: involved in, NAS PMID:29950725
- GABA-A receptor, alpha4-beta3-delta: involved in, NAS PMID:35355020
- GABA-A receptor, alpha1-beta2-gamma2: involved in, NAS PMID:29950725
- GABA-A receptor, alpha1-alpha2-beta1-beta2-gamma2: involved in, NAS PMID:29950725
- GABA-A receptor, alpha4-beta2-delta: involved in, NAS PMID:35355020
- GABA-A receptor, alpha1-beta1-gamma2: involved in, NAS PMID:29950725

Further genes annotated to more specific terms (2):
BEST1 PNOC

Identifier: GO:0051932
Synonyms: GABAergic synaptic transmission; synaptic transmission, GABA mediated; synaptic transmission, gamma-aminobutyric acid mediated; synaptic transmission, gamma-aminobutyric acid-ergic
Parent terms: is a chemical synaptic transmission
Child terms with annotated genes: gamma-aminobutyric acid secretion, neurotransmission (2)
